# KNS42_CENTRAL_NERVOUS_SYSTEM

Organism: Homo sapiens
Source: Harmonizome dataset CCLE Cell Line Proteomics
Set type: cell line
Association: gene-cell line associations by differential expression of genes across cell lines
Measurement: protein expression by mass spectrometry

Glioblastoma cell line (Cancer Cell Line Encyclopedia)

Genes (361):
GALM, TENT4B, NOL12, ATAT1, PDCD2L, EPB41L3, CERS6, SLC25A46, RILPL2, RHBDD1, TCHP, ACYP1, EHF, BRI3BP, CUTC, ARL6IP4, CCSER2, TRAPPC9, AAK1, STK39, HLCS, MT2A, ESRRA, CC2D1B, YWHAB,
COG7, SCARB1, MRPL14, ALDH1A1, RPP25, CHAC2, VAMP2, PEX2, NCAPG, ELMO2, NAB2, RASA3, BICC1, XRN2, VPS13A, FAM91A1, HNRNPK, RASSF5, TGS1, SPINT2, PTPN18, TFE3, UBLCP1, NUCKS1, RPL36AL,
RBCK1, MUC16, CNST, UBE2C, PRC1, RPS27L, GARRE1, CCT8, IQGAP1, CAMK4, TIMM23, VPS53, PGRMC1, ARK2N, TAF1C, JMJD6, LSG1, MRPL4, HAUS8, POLG2, DOK3, TSC22D2, KNOP1, STAT5A, ANXA1,
SLC16A3, TUBB2B, SERPINE1, TMEM9B, RAB3IP, PKP1, POR, CCNH, BOLA2, ERLEC1, NNT, SAMD9, SERPINB8, NOAZFP, A1CF, EIF3B, OAS2, ZFP36L2, TCEA1, RAB31, SMG8, ATG101, FAM169A, MEAF6, SLC27A4,
UTP23, BYSL, NEDD8-MDP1, KRT7, RAB43, PUS7, NDUFC1, NUDT8, STARD10, SLC35A3, RPL7L1, COPA, FCHSD2, SNRNP200, SQSTM1, PIP4K2C, ACBD7, CORO2B, FLNB, GIT2, EP400P1, PRMT3, ASMTL, SENP6, DOP1B,
PABPC1, PCLAF, GPRASP2, ELOC, IFT27, DLAT, MED31, UTP15, EMG1, HMGN1, ELF3, EWSR1, ACOT7, EXOG, PHACTR4, FAF2, RPS11, BAZ2B, RIOX2, DDX54, CEP164, RPS13, RAD17, MED22, MND1,
PIP5K1A, TOM1L1, ORC1, VRK1, MTERF4, NAPRT, ZFAND1, FAM89A, NIFK, MYO19, WDCP, STRN3, LPCAT2, DOCK9, RPL29, EIPR1, EVL, PHYKPL, SHROOM2, DHX35, FN3K, SETDB2, ABCF2, GAPDHS, MAPK14,
ATRAID, PSG1, PACSIN1, THUMPD3, MSH6, NFATC3, PPM1H, NOL7, RBM42, PTMA, PSMD7, TEPSIN, GYG1, JMJD7, RANBP2, PSMA7, ATP5PB, GRPEL2, ZC3H7B, UHRF2, UBE2E1, WDSUB1, SPART, PLOD2, TUT1,
GGH, PHLDA1, SHROOM1, CASP8AP2, CWC25, UGT1A6, ARHGAP39, TNFSF13B, MCMBP, PPFIA2, QRSL1, TMEM238, HBA1, RTCB, FXR1, TRAPPC2, HBP1, PLOD3, ASS1, XPC, EP300, PRCC, THAP12, HIRIP3, CSTB,
TRIO, NCK1, GSTK1, UBE2H, EDRF1, TRIM44, CD151, TBC1D17, IFT38, TP53BP2, STXBP4, EFEMP1, EIF3J, SPC24, SKIC8, PPP1R11, SLC39A1, HELZ, EHBP1L1, COLGALT2, PLXNB3, ATP5MF-PTCD1, REXO4, RPL36, EPHA2,
TNIP2, SKP1, PPCS, ZCCHC7, IFT57, BRPF1, CTNND2, EXOC3, CSNK2A1, CES1, ATP1A1, CRYZ, APIP, DRG2, NARS1, CAMK2G, KDELR1, UBE2Z, TUBB4A, PHAF1, RING1, CDC50A, SH2D2A, EZR, HLA-A,
FOXRED1, ALDH6A1, SF3A3, COMMD10, RPL23A, RPL4, ASCC3, NAT14, CDK16, PDIA4, KSR1, CHD1L, WASL, AHNAK, AFF1, PPHLN1, BIN3, EIF1, CALD1, CEP128, HK2, PAICS, SMARCAL1, SSNA1, XPOT,
UFC1, DECR2, STX16, FRMD8, SAMHD1, POGLUT3, PYCR2, TMEM68, PRKRIP1, MARCHF7, CASP4, DTYMK, CHP1, RBMXL3, PSME2, RPL27A, SKA3, ESYT1, ABCF3, CHAF1B, PIK3CB, UBN1, PRXL2A, ZNF597, INCENP,
RAB11FIP1, UBE2A, DCPS, FKBP11, STK38L, PPA1, GLRX3, GATD3, CDT1, LIAT1, CLCC1, CNN3, DYNC1H1, PITPNB, LRCH1, TLR3, RAB1A, EAPP, TARS2, ASAH1, CPT1A, VIM, LTO1, CFL2, GPANK1,
CTSH, SCRIB, ALOX5, CISD2, NT5C2, PRKRA, GSTCD, TSPAN14, COL1A2, TSR2, ARHGAP35

Link: https://depmap.org/portal/cell_line/KNS42_CENTRAL_NERVOUS_SYSTEM
